Compound: mozavaptan
Species: Homo sapiens
Database: DrugCentral

Targets (4):
- AVPR2 (arginine vasopressin receptor 2): antagonist; mechanism of action; pKi 8.03; gpcr
- OXTR (oxytocin receptor): pKi 6.18; gpcr
- AVPR1A (arginine vasopressin receptor 1A): pKi 6.71; gpcr
- AVPR1B (arginine vasopressin receptor 1B): antagonist; pKi 4.8; gpcr
